Organism: Homo sapiens
Source: Harmonizome dataset Pathway Commons Protein-Protein Interactions
Set type: interacting protein
Association: protein-protein associations from low-throughput or high-throughput protein-protein interaction data
Measurement: association by data aggregation

Genes (404):
ABCA1, ABCA2, ABCA9, ABCB1, ABRA, ACACA, ACACB, ACTB, ACTC1, ADAMTS20, ADNP, AGK, AGPAT1, AHNAK, AHNAK2, AIFM2, AJAP1, AJUBA, AKAP1, AKAP11, AKAP19, AKAP5, AKAP7, AKAP9, ALPK3,
ANLN, AP4B1, ARFGAP1, ARG1, ARID4B, ARID5B, ATM, ATP5F1C, ATP5PO, ATP6V1D, AURKA, BAHCC1, BICRA, BPTF, BRD10, BRWD1, BUB1, C4A, CACNA1G, CALCOCO2, CALD1, CALM1, CAVIN3, CBFB, CCM2L,
CCT2, CCT3, CCT8, CDC26, CDC42EP1, CDK11A, CDK11B, CDK5, CDK5R1, CDK5RAP3, CDV3, CENPV, CEP170, CEP55, CFAP91, CFL1, CHAF1B, CKAP4, CLEC11A, CLIP4, CLSTN1, CMBL, CNOT11, CNOT4, CNTN5,
CPOX, CPSF2, CRMP1, CROCC, CSF1, CSMD2, CTBP1, CTR9, CYBA, CYP2U1, DACT1, DCAF7, DDX24, DDX47, DDX51, DENND3, DENND6B, DHX58, DIP2B, DIRAS2, DNAH8, DNAJB12, DPM1, DUSP15, DYNC1LI1,
DYNLL1, DYNLL2, DYNLRB1, DYRK1A, EEF1G, EHHADH, ELFN1, EP400, EPC1, ERBIN, ERG28, ERP44, ETV3, ETV6, EXOSC1, FAF2, FAM117B, FANCM, FASN, FASTKD1, FBXO25, FERMT3, FLNA, FN1, FOSL2,
FOXC2, FRMD6, FRMPD4, FZD10, FZR1, GABRR1, GAPDH, GCDH, GEMIN5, GFPT1, GPR158, GPR161, GSK3B, GTF3C4, H1-1, H2AC4, H2AZ1, H2BC14, H3-3A, HADH, HADHB, HAP1, HCFC2, HIRA, HK1,
HNRNPC, HOXA10, HOXB5, HSD17B4, HSP90AA1, HSP90AB1, HSPA1B, HSPA1L, HSPA6, HSPA8, HSPB1, IGF2BP2, IL16, IL1B, IMMT, INSM1, ITGAL, JUN, KALRN, KANK2, KARS1, KAT5, KCNG3, KIAA0319, KIF12,
KIF20B, KLF10, KMT2A, KNSTRN, LBX2, LCN12, LDHA, LDHB, LGALS1, LGALS7B, LIMS1, LOX, LRP1B, LUC7L2, LUZP1, MAGEB10, MAGEH1, MAGI1, MAP1A, MAP3K1, MAP3K5, MAP3K7, MAP7D1, MAPRE1, MAST4,
MATN4, MAX, MCF2L2, MCM4, MCTP2, MED12L, MFHAS1, MIB1, MIDEAS, MRGBP, MRPL14, MRTFA, MTRF1, MUC3A, MUC5AC, MYC, MYO18A, MYO1D, MZT2A, MZT2B, NAIP, NAV3, NCOR1, NCOR2, NEFL,
NFIL3, NME7, NOMO2, NPC1L1, NPR1, NPTX2, NRDC, NUP98, NXPE4, OBSCN, OPHN1, OTUD4, PADI2, PALD1, PALM2AKAP2, PCBD1, PCBP2, PCNT, PDE4DIP, PDHA2, PDLIM4, PDS5B, PFDN2, PGD, PHF20,
PHF6, PITX2, PKM, PLA2G4A, PLEKHH1, PLOD2, PML, POLG, POLR3A, POP4, PPA2, PPIP5K2, PPP2R3B, PREX2, PRG4, PRKACA, PRKACB, PRKACG, PRKAR1A, PRKAR1B, PRKAR2A, PRKAR2B, PRKG1, PRR11, PRRC2A,
PSMA3, PSMC1, PSMD2, PTBP1, PTN, PYCR2, QPCTL, RAB11FIP5, RAD50, RAG1, RALGAPA1, RBFA, RBFOX2, RBM10, RBM39, RBM48, REPS2, RFX7, RIMS2, RPL26L1, RPL4, RPP30, RPRD2, RPS16, RPS18,
RPS2, RPS21, RPS27L, RPS3, RRM1, RRP1B, RUNX1, RUNX2, SACS, SAMD9L, SBNO2, SDF4, SDHA, SEC11C, SENP2, SERPINH1, SETX, SGO2, SH3RF1, SHANK2, SHE, SIPA1L3, SLC25A10, SMARCA5, SMC6,
SMTN, SMYD4, SNAP29, SNRPD2, SNRPF, SNX19, SPAG5, SPATA31H1, SQOR, ST6GALNAC6, STARD9, STK36, SUCLG1, SUCLG2, SUZ12, SYNCRIP, SYNE1, TAF2, TBC1D4, TBL2, TDG, TENM2, TEX2, TMEM131L, TMPRSS11A,
TNFRSF18, TNPO1, TNR, TNS2, TPH1, TPP1, TRABD2A, TRAK1, TRAP1, TRIM37, TROAP, TRPM1, TRRAP, TSNAX, TUBA4A, TUBB, TUBB3, TUBB4B, TUBB6, TUBB8, TUBG1, TUBGCP2, TUBGCP3, TUBGCP5, TUBGCP6,
TUFM, TXN, UBA1, UBA52, UBC, UBTF, UQCRFS1, USP10, USP36, USP48, VAPA, VAPB, WDFY3, WIPF1, XKRX, XYLT1, YAF2, ZBTB18, ZBTB40, ZC3H18, ZC3H7B, ZFHX3, ZNF106, ZNF354B, ZNF541,
ZNF586, ZNF703, ZNF740, ZZEF1

Set: CDK5RAP2
CDK5 regulatory subunit associated protein 2. This gene encodes a regulator of CDK5 (cyclin-dependent kinase 5) activity. The protein encoded by this gene is localized to the centrosome and Golgi complex, interacts with CDK5R1 and pericentrin (PCNT), plays a role in centriole engagement and microtubule nucleation, and has been linked to primary microcephaly and Alzheimer's disease. Alternative splicing results in multiple transcript variants. [provided by RefSeq, Jan 2013] (NCBI Entrez Gene Database, 55755)
Link: http://www.ncbi.nlm.nih.gov/gene/55755
